# SNAP receptor activity

Organism: Mus musculus
Source: Gene Ontology annotations
Aspect: molecular function
Evidence codes: IBA biological aspect of ancestor; IDA direct assay; IEA electronic annotation; ISO sequence orthology; ISS sequence or structural similarity

Acting as a marker to identify a membrane and interacting selectively with one or more SNAREs on another membrane to mediate membrane fusion.

Genes annotated directly (13):
- Bet1l (Bet1 golgi vesicular membrane trafficking protein like): enables, IDA PMID:9242691; IBA; IEA; ISO
- Gosr1 (golgi SNAP receptor complex member 1): enables, IBA; ISO
- Pick1 (protein interacting with C kinase 1): enables, ISO
- Snap23 (synaptosomal-associated protein 23): enables, IDA (has input Vamp4; has input Stx11; part of vesicle fusion) PMID:38198890; ISS (part of cytotoxic T cell degranulation); IBA; ISO; 1 more
- Snap25 (synaptosomal-associated protein 25): enables, IDA PMID:12145198; IBA
- Snap91 (synaptosomal-associated protein 91): enables, ISO
- Stx11 (syntaxin 11): enables, IDA PMID:30811271; IDA (has input Vamp4; has input Snap23; part of vesicle fusion) PMID:38198890; IEA; ISS (part of cytotoxic T cell degranulation); 2 more
- Stx17 (syntaxin 17): enables, IEA; ISS; IBA; ISO
- Vamp4 (vesicle-associated membrane protein 4): enables, IDA (has input Stx11; has input Snap23; part of vesicle fusion) PMID:38198890
- Vamp7 (vesicle-associated membrane protein 7): enables, IBA; ISO
- Vamp8 (vesicle-associated membrane protein 8): enables, ISS (part of cytotoxic T cell degranulation); IBA; ISO
- Vti1b (vesicle transport through interaction with t-SNAREs 1B): enables, IBA; ISO
- Ykt6 (YKT6 v-SNARE homolog (S. cerevisiae)): enables, IBA; IEA; ISO

Genes annotated directly: enables, IEA; IBA; ISO (7):
Bnip1 Stx16 Stx3 Stx4a Stx5a Stx7 Vti1a

Genes annotated directly: enables, IEA; IBA (9):
Gosr2, Sec22b, Stx12, Stx18, Stx19, Stx1a, Stx1b, Stx2, Stx6

Genes annotated directly: enables, IBA (9):
- Bet1 (Bet1 golgi vesicular membrane trafficking protein)
- Snap29 (synaptosomal-associated protein 29)
- Snap47 (synaptosomal-associated protein, 47)
- Stx8 (syntaxin 8)
- Use1 (unconventional SNARE in the ER 1 homolog (S. cerevisiae))
- Vamp1 (vesicle-associated membrane protein 1)
- Vamp2 (vesicle-associated membrane protein 2)
- Vamp3 (vesicle-associated membrane protein 3)
- Vamp9 (vesicle-associated membrane protein 9)

Identifier: GO:0005484
Synonyms: SNARE
Parent terms: is a protein-macromolecule adaptor activity; part of fusogenic activity
